Set: PADI4
Species: Homo sapiens
Database: Harmonizome dataset ChEA Transcription Factor Targets
Description: peptidyl arginine deiminase, type IV. This gene is a member of a gene family which encodes enzymes responsible for the conversion of arginine residues to citrulline residues. This gene may play a role in granulocyte and macrophage development leading to inflammation and immune response. [provided by RefSeq, Jul 2008] (NCBI Entrez Gene Database, 23569)
Link: http://www.ncbi.nlm.nih.gov/gene/23569
Set type: transcription factor
Association: target gene-transcription factor associations from low-throughput or high-throughput transcription factor functional studies
Measurement: association by data aggregation

Genes (1028):
UBE2M, SUDS3, DUT, POLR1H, VPS52, WDR46, NXF2B, COX11, SPRED2, DUS4L, RASSF3, MPZL2, MYADM, STAG3L3, TNRC6B, ATG13, MAGEH1, HGD, ACO2, PIGF, SP3, COPS7A, MCC, CEP72, TMEM14B,
STS, UBQLN1, CD7, BRINP3, TSACC, ZBTB22, STXBP4, KIF20B, CACNA1C, CHD8, CFAP68, WDR7, APEX1, BLZF1, GSTA5, EIF2S1, GDAP2, GATB, GMPR2, OTUD6B, ATRIP, PPP1R10, DSE, LACC1, UQCRB,
ZNF566, TYW3, C19orf48P, SLC13A4, RPIA, ANKRD13A, NEDD9, CNOT9, RNF43, ZFP91, LPIN3, MRPL33, DNAJB11, NTAQ1, GPN1, AURKA, NUP153, KRR1, CRYZL1, STK11IP, LSG1, ESRP2, ZC3H7A, COX7A2, BABAM1,
RNF139, HPS5, EEF1A1, TAFA2, MAST2, USP15, BCL11B, ZFP36L1, CRISP3, TOGARAM1, TXNDC12, VMP1, HOXC12, CLN3, EXOSC5, FAM53B, RHOBTB3, ADSS2, SP1, PRDX1, ZFC3H1, FAM216B, DNAJC19, GSK3B, STK36,
ISY1, THAP2, DKK1, SPANXB1, CATSPERD, OARD1, IL36R, PDHA1, RNF121, PKN2, TANK, SKA2, GNS, CHAC2, RAB30, SLC25A19, IDE, UBE2N, RPS8, NUP205, TSPAN31, KDM5C, MRPL13, AKT1S1, VEZT,
ENSA, FANCD2, SORL1, BZW1, PLA2G4A, KLK13, VAMP3, FTO, DZIP3, CROT, CDC7, ELF5, USP9X, LIMK2, PEX13, RPS17, MITF, EWSR1, GAN, DEFB115, DCAF16, POLR1C, LONP1, KCNJ1, EDEM3,
TGIF1, RNFT2, CYB5D1, CFAP65, GABPA, CDC25B, RABIF, SPECC1, RNF11, TARP, C12orf57, PPRC1, ERCC4, XPNPEP3, WDR75, SPAG9, XCL2, AREL1, KLHL20, DDIT4, DDX5, NRDE2, SACM1L, TMEM125, TMED1,
RGPD6, SIRAL1, PRMT5, FTSJ3, BLNK, FBXW11, SPNS1, SALL4, TMEM208, SLC27A2, TMOD4, VPS45, ARHGAP5, VPS13B, LCA5L, ZNF576, PI4KB, TRIM62, MTFR1, CHD4, DDX23, RAB11A, GSPT1, SPRR2D, ATG101,
INTS9, ING4, ZNF250, TUBGCP5, THBS3, DHX57, COQ5, KDM3A, METTL1, POLG2, ZNF613, ANAPC13, ESRP1, BCL2L12, NXNL2, CYSTM1, IFT70B, BAZ2A, NLRP11, UXT, AATF, SPANXC, TMEM63A, RAB10, UTP3,
ZNF322P1, PGGT1B, TTI1, QPCT, DMXL2, NKIRAS1, MUCL3, KCMF1, ZCCHC9, HMGCS2, UBA1, NRAS, SHQ1, NR4A3, TUBGCP6, ZNF284, ACTR1A, KAZALD1, EIF2B5, ZSCAN2, ESF1, MED20, OXR1, FASTKD1, SERINC3,
BASP1, ISCA2, OLFML3, FAM110B, HACL1, BMP7, BSDC1, SCFD2, CLXN, NUCKS1, EPM2AIP1, MOB4, OR6C65, UQCRQ, ESR1, DTWD1, RAD51AP1, OPA1, TOMM70, EXOC6, AIDA, PIK3R3, PCDHGA5, GJA5, WASF3,
PPM1D, HMGN2, EDN1, PTGER4, GLRX, SRSF11, PPM1B, MOSPD2, ZC3H3, NTNG1, EMSY, TAX1BP1, SNHG29, SLC26A7, IVNS1ABP, SLC25A32, MADD, ALS2, EHMT2, ARSK, SETD2, DXO, DRD3, IFT80, PRPF4,
SLC26A5, PEX16, TRIM37, TENT5C, ANXA2R, IFT74, TSFM, SMPD4, SEC24B, CREB3, EEF2, ENY2, STAMBPL1, KRTAP23-1, USP50, FILIP1, FARP2, MZF1, LCA5, DPAGT1, ARHGAP11B, CKS1B, BANF1, FYTTD1, LYSMD4,
TARS1, TMEM59, FIZ1, TAF15, ABCA4, TMEM69, LINS1, NUF2, CCDC59, TRIAP1, ABHD17AP1, CFAP418, SNX33, POLD4, POLR1G, STC2, RTL9, WFDC2, EIF3B, MTARC1, SYMPK, MRPL46, TRIM39, HCCS, CHD3,
VPS4B, PPME1, RPL27A, DDX49, BRD8, THAP9, FAM217B, SPC25, PIP5K1A, ARHGAP31, KIAA1143, PDCD11, GKAP1, TNIK, INTS4, SH2D4A, MLH1, SDHD, NFYC, NAPG, LTA4H, CISD1, SART3, FBXO38, ALOXE3,
OR52B4, MGME1, SPHK2, KIAA0232, DOCK4, LARP7, YPEL5, SEPSECS, STK17B, NDUFB6, HSCB, PTCH1, TIMELESS, HMMR, MYT1, RNF5, NABP1, DNAAF19, COX7A2L, MCEE, RSRC2, ACAD9, PMEL, PIGM, AP1S2,
ADPGK, SPSB4, PRCC, HSP90B1, PNN, MAT2A, POLR3GL, MAPKAPK5, NDUFS1, CCNK, KBTBD3, OSTF1, MTRFR, CORO1C, MRPL50, ST8SIA4, PTGS2, KNTC1, EIF2A, FAF2, ZNF687, NOL8, CAB39L, RHEB, DPH2,
ZNRD2, NOL11, NFKBIZ, SYNE4, AAMP, HMBOX1, RNF128, GLYATL2, KBTBD6, RBM15, TMEM121, SLC25A46, WBP4, MB21D2, CIC, WDR4, PPFIBP1, LDAH, BAGE, WWP1, SRSF1, NAP1L1, GLIPR1, LYRM7, MPZL3,
NOS1AP, ANKRD20A2P, METTL13, ANKRA2, REG4, TFAM, PERP, DDIAS, MAGI3, HCN3, USP21, CEP350, NUDT16, RBM25, RANBP3L, RFT1, LAPTM4A, ZNF267, ARHGAP24, AASDHPPT, PSMA3, RNF6, H2AC25, SMG7, ORC1,
S100PBP, FANCM, TIGD2, GPHRB, FLG2, MBIP, EEPD1, ASAH1, RNF2, YES1, HIBCH, NFS1, APLP2, SSBP2, TMEM128, WTAP, TMPRSS3, FOXA1, NFKBIA, ARHGAP11A, INPP4A, DCAF11, EPHB3, TMEM205, ITPRID2,
PTGES3, INO80B, RBBP5, GDPD1, H4C15, WNT2B, PRKAG1, TSGA10, ZDHHC12, UBR2, SF1, TRAPPC2, ATF7, WDR5B, ZNF436-AS1, CLDN4, ZSCAN31, VWA3B, CLPTM1, TRMT10A, SETD1A, NUFIP2, SHMT2, DNAAF11, QPCTL,
SLC25A3, AGPAT1, PGM2L1, PSG5, SOCS5, DNAAF10, FKBP3, ODAD4, UBL3, TEX10, HSPA8, SMARCAL1, CAMKMT, SLX4IP, TSEN15, DIDO1, RAB13, H3C2, RPL7L1, DENR, NFE2L1, DEFB103A, ACSS3, ABITRAM, NEK1,
RPS27A, ATP6V1A, PHC1, UBE2D3, USP32, MARK2, HSPH1, SFR1, FBXO36, SAXO2, CSTF1, ZNF79, EAF2, RTRAF, WSB2, HNRNPA2B1, TRPM7, OR4F6, INTS12, OAS3, FAM227B, RAPGEF3, SCARB2, SNAPC5, MBOAT7,
TMEM80, PQBP1, N4BP2L2, UBE4A, RMND5A, PFAS, SOCS4, FAM161A, TBC1D19, H2AC20, H2AC15, TTC14, DAPK3, DPH3, BABAM2, ATG3, RAD50, WDR20, H2BC21, TOP3A, COG5, OR4F3, BMAL2, TMTC3, KDM5A,
RAPGEF6, SKP2, MT2A, MAD2L1BP, IFT172, NBR1, ZBTB4, FAM86B1, CHIA, AP4B1, KDM4B, LIG1, PEX11B, AIFM1, ACADS, NHLRC3, TMEM65, ARMC1, TRERF1, UBE2Q1, PHF12, RPL28, EHBP1, SIX1, C18orf54,
SNRPA, CHP1, ERGIC2, ALDH3B2, PSME3, RCN2, PARP8, TUBA1A, CALD1, BLOC1S6, EXOSC7, DHRS4, WBP11, ZFAND3, KYAT3, NPHP3, TSLIG1, STK40, ZNF322, FTSJ1, BCAS1, EEF2KMT, ARF3, RRM2, CALM3,
EPB41L1, CCDC51, LIN52, C2CD3, CFDP1, LEO1, ODR4, SUN3, CPS1, ADGRV1, GOLGA5, UAP1, PPP4R3B, DOK5, CPNE1, TBK1, PDE4D, ELOC, MRPL2, STK4, AP5M1, RRM2B, NUP155, FIBP, GTF2F2,
VIPAS39, CCDC85B, CDK5, TNFAIP1, C2orf76, HSPA1B, HIPK1, BCAS3, PWP1, HNRNPL, RPL9, LCP1, ADD3, SIAE, BTG2, THYN1, ZFP30, SLC45A2, ZNG1C, TRIM24, ZC3H13, CLTC, AHI1, CPOX, HMGN4,
ZMYND8, CPB2, KDM2B, GOLGB1, PAPOLG, LIMS3, H2BC5, IDH3B, ZDHHC23, OR8B12, NOTCH2, HIGD2A, USP38, ELP5, MIA2, PLD1, G2E3, AGBL5, MMP16, UEVLD, UFD1, ZNF432, FRG1, TTC21B, TMTC2,
H2AB1, FDXR, RALBP1, SHC1, ATAD2, ATP5PO, NUDT5, CCDC191, FOSL2, MAGEA2, DRC5, CSDE1, GOLIM4, GINS1, DHFR2, ADAR, ATP5MG, SCAND3, KNL1, CALCOCO1, CSNK1G3, MTMR11, PDE4DIP, VEZF1, EAF1,
ZNF300, TARBP2, ZFYVE1, TADA3, PFKFB1, NDUFV1, GET3, KLHL5, SLC7A4, POLR3B, CDK17, SYVN1, TIMM8B, CA5B, GFPT1, PIKFYVE, MYC, MEIOB, DIP2C, RACGAP1, NCOA3, TUT1, C12orf60, EIF4A2, UFM1,
UBXN4, PSMB5, AFP, PES1, ZNF449, H2BC11, CEP152, XRRA1, CNOT2, NEDD4L, SLC50A1, ODAM, CLDND1, GRK3, ALG10B, ENPP4, FAM47A, C14orf119, PSMA1, HDAC6, MTMR4, PRR3, SIN3A, BRIP1, FKBP14,
ZBTB12, AADAC, LMCD1, OR4F21, CMSS1, SGPL1, CDC50A, SKIC2, JAKMIP2, CACYBP, POLR2A, IFT20, POLR1A, PNRC2, TMEM67, FAM43A, ANG, GPALPP1, NEURL2, GOSR1, INVS, TIMM21, CCDC47, ZNF112, PPAT,
MBNL1, PSMD3, ARID4A, SPICE1, MICA, USP5, YIPF5, IK, GCKR, POLQ, RIOK2, TP53RK, CHD6, SRP54, H1-3, OS9, CXCL9, H1-4, BRCA1, PHF14, TRIM41, SENP1, C1D, C2CD2L, TOB1,
AK2, XG, MKLN1, LRCH1, KCNT2, PPP1R11, CHM, AP2M1, SPMIP5, TCAF2, MAB21L3, PA2G4, NBPF10, HNRNPK, TNFRSF19, TRMT5, PAN2, SLC35A4, CAPRIN1, ZNF706, BRD2, KCNV1, PTMA, CMC2, SNAPC1,
ANKRD42, KBTBD8, SLX1A, KLHL28, AHR, METTL4, RPS16, BLVRA, SLC37A2, XRCC5, CSAD, GABPB1, ENOX2, FGFR1OP2, CCDC90B, IWS1, ZNF384, PLOD3, POLR2M, NOTCH2NLA, CIART, ZNF260, PXMP2, FAF1, HBP1,
POLR3F, DGUOK, LSR, SNRPD2, SQLE, YY1AP1, DYRK2, HNRNPA1, SAMTOR, EIF3E, WDR73, UBE2W, ZNF830, SF3B6, SMG5, BHLHE41, RAB2B, ZNF763, DDX42, TBC1D31, CXCR5, COX6C, CEP162, PHF5A, DDIT3,
CDC42SE1, OR4C3, H2AC19, RSL24D1, ZDHHC5, PSMA2, FRY, COA4, FAM86C1P, PPP1R12A, KDM3B, PARK7, CCNG2, UGT2B15, SERTAD4, DEDD, SCYL3, IL20, EMC7, KMT2C, PLEKHG2, RBM34, ARHGAP32, ALDH6A1, FBXO33,
AZIN1, CCNH, CLINT1, UGT1A9, SF3B5, LIN7A, CCDC146, DHX38, HTN3, SUGT1, PEF1, PPWD1, ZHX3, CITED2, PPHLN1, ARHGEF6, SERPINI1, PDCD10, ZC3H10, SNRPD3, TNR, RECQL5, BOD1, IGFN1, GAR1,
PSMC5, FREM2, SMC3, POGK, RETSAT, BAG6, CALM2, RO60, STARD13, SLC3A2, MAN2A2, GREB1, CDC123, PLCXD2, MRPL24, GPR108, ENPP5, PEX5, TMEM230, MEIS1, FMC1, KRAS, SRPRA, LEKR1, PTDSS1,
CENPO, RAB3C, DORIP1, NUMA1, HMGCR, EFCAB3, H2AC21, DAZAP2, RABGAP1L, H2AC11, AKAP13, SERF1A, MRPL49, ANKRD12, CCDC149, ZCWPW1, PDIK1L, TMPO, PLEKHG3, ATP5MC1, KCTD10, FOXN3, RRS1, ORMDL2, FAM13A,
HNRNPC, PCNX1, ZNF646
